RAB4A (Homo sapiens): relations recorded in curated interaction databases

RAB4A interacts with ABCD3 (BioGRID) [PMID 34079125]; ACBD3 (BioGRID) [PMID 34079125, 37232246]; ACSL3 (BioGRID) [PMID 34079125]; ACTB (HPRD) [PMID 9013719]; ACY1 (BioGRID) [PMID 33961781]; ADCY9 (BioGRID) [PMID 34079125]; AFTPH (BioGRID) [PMID 34079125]; AGFG1 (BioGRID) [PMID 34079125]; AGTR1 (BioGRID) [PMID 20943774]; AHNAK2 (BioGRID) [PMID 34079125]; AIMP2 (BioGRID) [PMID 37232246]; AKAP1 (BioGRID) [PMID 34079125]; AKAP10 (BioGRID) [PMID 34079125, 37232246]; ALDH3A2 (BioGRID) [PMID 34079125, 37232246]; ALDOA (BioGRID) [PMID 37232246]; ANKLE2 (BioGRID) [PMID 34079125]; ANKRD27 (BioGRID) [PMID 34079125]; ANO6 (BioGRID) [PMID 34079125]; AP1AR (BioGRID) [PMID 34079125]; AP1B1 (BioGRID) [PMID 34079125, 37232246]; AP2B1 (BioGRID) [PMID 37232246]; AP3D1 (BioGRID) [PMID 34079125]; AP4E1 (BioGRID) [PMID 34079125]; APBB1 (BioGRID) [PMID 34079125]; APBB3 (IntAct/HPRD) [PMID 16169070].
RAB4A interacts with APEX1 (BioGRID) [PMID 37232246]; APPL2 (BioGRID) [PMID 37232246]; ARF1 (BioGRID) [PMID 34079125, 37232246]; ARF4 (BioGRID) [PMID 37232246]; ARFGAP3 (BioGRID) [PMID 34079125, 37232246]; ARFGEF1 (BioGRID) [PMID 34079125]; ARFGEF2 (BioGRID) [PMID 34079125, 37232246]; ARFIP1 (BioGRID) [PMID 34079125, 37232246]; ARFIP2 (BioGRID) [PMID 34079125]; ARHGAP1 (BioGRID) [PMID 34079125, 37232246]; ARHGDIA (BioGRID) [PMID 37232246]; ARL13B (BioGRID) [PMID 34079125]; ATG2A (BioGRID) [PMID 34079125]; ATG2B (BioGRID) [PMID 34079125]; ATP13A3 (BioGRID) [PMID 34079125]; ATP2B1 (BioGRID) [PMID 34079125]; ATP6V1B2 (BioGRID) [PMID 34079125]; ATP7A (BioGRID) [PMID 34079125]; ATP7B (BioGRID) [PMID 34079125]; ATP9A (BioGRID) [PMID 34079125]; BAG3 (BioGRID) [PMID 23824909]; BASP1 (BioGRID) [PMID 34079125]; BCAP31 (BioGRID) [PMID 34079125]; BLTP3A (BioGRID) [PMID 34079125]; BLTP3B (BioGRID) [PMID 34079125, 37232246].
RAB4A interacts with BRAF (BioGRID) [PMID 34079125]; BTNL3 (HPRD) [PMID 11243854]; CACHD1 (BioGRID) [PMID 34079125]; CACNG1 (BioGRID) [PMID 33961781]; CAMLG (BioGRID) [PMID 34079125]; CANT1 (BioGRID) [PMID 37232246]; CAPG (BioGRID) [PMID 37232246]; CAPZB (BioGRID) [PMID 37232246]; CAV1 (BioGRID) [PMID 34079125]; CC2D1A (BioGRID) [PMID 34079125]; CCDC47 (BioGRID) [PMID 34079125, 37232246]; CCN1 (BioGRID) [PMID 37232246]; CCT4 (BioGRID) [PMID 37232246]; CD177 (IntAct) [PMID 21193407]; CD226 (BioGRID) [PMID 33961781]; CD2AP (BioGRID/HPRD) [PMID 12559036]; CD44 (BioGRID) [PMID 37232246]; CD99 (BioGRID) [PMID 34079125]; CDC42 (BioGRID) [PMID 37232246]; CDCA3 (BioGRID) [PMID 34079125]; CDK1 (HPRD) [PMID 1425574]; CDK5RAP3 (BioGRID) [PMID 34079125]; CDKAL1 (BioGRID) [PMID 34079125, 37232246]; CEMIP2 (BioGRID) [PMID 34079125]; CFTR (IntAct) [PMID 36012204].
RAB4A interacts with CHM (BioGRID/HPRD) [PMID 12535645, 33961781]; CHML (BioGRID) [PMID 33961781, 34079125, 35271311, 37232246]; CHMP7 (BioGRID) [PMID 34079125]; CKAP4 (BioGRID) [PMID 34079125]; CLCC1 (BioGRID) [PMID 34079125]; CLCN7 (BioGRID) [PMID 34079125]; CLIC4 (BioGRID) [PMID 37232246]; CLINT1 (BioGRID) [PMID 34079125, 37232246]; CLTA (BioGRID) [PMID 35271311]; CNDP2 (BioGRID) [PMID 37232246]; CNN2 (BioGRID) [PMID 35271311]; COLEC12 (BioGRID) [PMID 34079125]; COTL1 (BioGRID) [PMID 37232246]; CPD (BioGRID) [PMID 34079125]; CPNE3 (BioGRID) [PMID 37232246]; CPNE8 (BioGRID) [PMID 34079125]; CTNND1 (BioGRID) [PMID 34079125, 37232246]; CXADR (BioGRID) [PMID 34079125]; DDRGK1 (BioGRID) [PMID 34079125]; DENND4A (BioGRID) [PMID 34079125]; DENND4C (BioGRID) [PMID 34079125]; DEPDC1B (BioGRID) [PMID 34079125]; DHCR7 (BioGRID) [PMID 34079125]; DIAPH2 (BioGRID) [PMID 34079125]; DMXL1 (BioGRID) [PMID 34079125].
RAB4A interacts with DMXL2 (BioGRID) [PMID 34079125]; DNAJC13 (BioGRID) [PMID 34079125]; DNM1L (BioGRID) [PMID 34079125]; DOP1B (BioGRID) [PMID 34079125]; DSG2 (BioGRID) [PMID 34079125, 37232246]; DST (BioGRID) [PMID 34079125]; DYNC1LI1 (BioGRID) [PMID 11243854]; DYNLL1 (HPRD) [PMID 11243854]; ECE1 (BioGRID) [PMID 34079125]; ECSCR (BioGRID) [PMID 33961781]; EEA1 (BioGRID) [PMID 34079125]; EFNB1 (BioGRID) [PMID 34079125]; EFR3B (BioGRID) [PMID 34079125]; EGFR (BioGRID) [PMID 34079125, 37232246]; EHBP1 (BioGRID) [PMID 34079125]; EIF2S3 (BioGRID) [PMID 37232246]; EMD (BioGRID) [PMID 34079125, 37232246]; EPB41L5 (BioGRID) [PMID 34079125]; EPHA2 (BioGRID) [PMID 34079125, 37232246]; EREG (IntAct/BioGRID) [PMID 26186194, 28514442, 33961781]; ESYT1 (BioGRID) [PMID 34079125, 37232246]; ESYT2 (BioGRID) [PMID 34079125]; EXD2 (BioGRID) [PMID 34079125]; EXOC3 (BioGRID) [PMID 34079125]; EXOC4 (BioGRID) [PMID 34079125].
RAB4A interacts with EXOC5 (IntAct/BioGRID) [PMID 25416956, 32296183]; FAF2 (BioGRID) [PMID 34079125]; FAM135A (BioGRID) [PMID 34079125]; FAM234B (BioGRID) [PMID 34079125]; FAM83B (BioGRID) [PMID 34079125]; FAM91A1 (BioGRID) [PMID 34079125, 37232246]; FCGRT (BioGRID) [PMID 34079125]; FGFR1 (BioGRID) [PMID 18022941]; FLOT2 (BioGRID) [PMID 34079125]; FLVCR1 (BioGRID) [PMID 34079125]; FMNL1 (BioGRID) [PMID 37232246]; FNDC3A (BioGRID) [PMID 34079125]; FRS2 (BioGRID) [PMID 34079125]; GAK (BioGRID) [PMID 34079125]; GARIN6 (IntAct/BioGRID) [PMID 32296183]; GCC2 (BioGRID) [PMID 34079125]; GCGR (BioGRID) [PMID 33961781]; GDI1 (IntAct/BioGRID) [PMID 19570034, 26496610, 28514442, 33961781, 34079125, 35271311]; GDI2 (IntAct/BioGRID/HPRD) [PMID 10512627, 19570034, 33961781, 34079125, 35271311, 37232246]; GGA1 (BioGRID) [PMID 34079125]; GGA3 (BioGRID) [PMID 34079125]; GLUD1 (BioGRID) [PMID 37232246]; GOLGA2 (BioGRID) [PMID 34079125]; GOLGA3 (BioGRID) [PMID 34079125]; GOLGA4 (BioGRID) [PMID 34079125, 37232246].
RAB4A interacts with GOLGA5 (BioGRID) [PMID 34079125, 37232246]; GOLGB1 (BioGRID) [PMID 34079125, 37232246]; GORASP2 (BioGRID) [PMID 34079125, 37232246]; GPRC5C (BioGRID) [PMID 34079125]; GRIPAP1 (IntAct/BioGRID) [PMID 21988832, 32296183, 34079125, 37232246]; GRPR (IntAct/BioGRID) [PMID 28514442, 33961781]; HACE1 (IntAct/BioGRID) [PMID 21988917, 32296183]; HEXIM1 (BioGRID) [PMID 29845934]; HGS (IntAct) [PMID 16962593]; HLA-A (BioGRID) [PMID 34079125]; HM13 (BioGRID) [PMID 34079125]; HSPH1 (BioGRID) [PMID 35271311]; HTT (BioGRID) [PMID 34079125]; IDH3A (IntAct/BioGRID) [PMID 21988832]; IGF2R (BioGRID) [PMID 34079125, 37232246]; INF2 (BioGRID) [PMID 34079125]; INPP5F (BioGRID) [PMID 34079125]; ITGB1 (BioGRID) [PMID 34079125, 37232246]; ITGB5 (BioGRID) [PMID 37232246]; ITPR3 (BioGRID) [PMID 34079125]; JPH1 (BioGRID) [PMID 34079125]; KCNA5 (BioGRID) [PMID 18755741]; KCTD7 (IntAct/BioGRID) [PMID 32296183]; KIAA0319L (BioGRID) [PMID 34079125]; KIAA1217 (BioGRID) [PMID 34079125].
RAB4A interacts with KIAA1549 (BioGRID) [PMID 34079125]; KIDINS220 (BioGRID) [PMID 34079125]; KIF13A (BioGRID) [PMID 34079125]; KIF13B (BioGRID) [PMID 34079125]; KIF16B (BioGRID) [PMID 34079125]; KIF1B (BioGRID) [PMID 34079125]; KIF3B (BioGRID/HPRD) [PMID 12832475]; KIRREL1 (BioGRID) [PMID 37232246]; KTN1 (BioGRID) [PMID 34079125]; LAMP1 (IntAct/BioGRID) [PMID 28514442, 33961781]; LAMTOR1 (BioGRID) [PMID 34079125]; LARS1 (BioGRID) [PMID 37232246]; LDHA (BioGRID) [PMID 37232246]; LDHB (BioGRID) [PMID 37232246]; LEMD3 (BioGRID) [PMID 34079125, 37232246]; LMAN1 (BioGRID) [PMID 34079125]; LMNB1 (BioGRID) [PMID 34079125]; LMTK2 (BioGRID) [PMID 34079125]; LNPEP (BioGRID) [PMID 34079125, 37232246]; LNPK (BioGRID) [PMID 34079125]; LRBA (BioGRID) [PMID 34079125, 37232246]; LRIG1 (IntAct/BioGRID) [PMID 28514442, 33961781]; LRP1 (BioGRID) [PMID 34079125]; LRP2 (BioGRID) [PMID 34079125]; LRP4 (BioGRID) [PMID 34079125].
RAB4A interacts with LRP8 (BioGRID) [PMID 34079125, 37232246]; LRRC59 (BioGRID) [PMID 34079125]; MACO1 (BioGRID) [PMID 34079125]; MAPK3 (HPRD) [PMID 8112321]; MAPT (IntAct) [PMID 35063084]; MAVS (BioGRID) [PMID 34079125, 37232246]; MCAM (BioGRID) [PMID 37232246]; MEMO1 (BioGRID) [PMID 33961781]; MIA3 (BioGRID) [PMID 34079125]; MON2 (BioGRID) [PMID 34079125]; MRC2 (BioGRID) [PMID 34079125]; MTMR6 (BioGRID) [PMID 34079125]; MXRA7 (BioGRID) [PMID 34079125]; MYO5A (BioGRID) [PMID 34079125]; NBEA (BioGRID) [PMID 34079125]; NCOA7 (BioGRID) [PMID 34079125]; NDC1 (BioGRID) [PMID 34079125]; NDRG1 (IntAct/BioGRID) [PMID 17786215, 28776325]; NECTIN2 (BioGRID) [PMID 34079125]; NISCH (BioGRID) [PMID 34079125]; NOTCH1 (BioGRID) [PMID 29440432]; NOTCH2 (BioGRID) [PMID 34079125]; NPC1 (BioGRID) [PMID 33144569]; NR3C1 (BioGRID) [PMID 31182584]; NRP1 (BioGRID) [PMID 34709727].
RAB4A interacts with NSDHL (BioGRID) [PMID 34079125]; NUMB (BioGRID) [PMID 34079125, 37232246]; NUMBL (BioGRID) [PMID 34079125]; OCIAD1 (BioGRID) [PMID 34079125]; OCLN (BioGRID) [PMID 34079125]; OCRL (BioGRID) [PMID 34079125]; OSBPL11 (BioGRID) [PMID 34079125]; OSBPL8 (BioGRID) [PMID 34079125]; OXR1 (BioGRID) [PMID 34079125]; PALD1 (BioGRID) [PMID 34079125]; PASK (IntAct) [PMID 21418524]; PDCD1LG2 (BioGRID) [PMID 33961781]; PDXDC1 (BioGRID) [PMID 34079125]; PDZD8 (BioGRID) [PMID 34079125]; PEAK1 (BioGRID) [PMID 34079125]; PGAM1 (BioGRID) [PMID 37232246]; PGD (BioGRID) [PMID 37232246]; PGRMC1 (BioGRID) [PMID 34079125]; PGRMC2 (BioGRID) [PMID 34079125, 37232246]; PHB1 (BioGRID) [PMID 37232246]; PHB2 (BioGRID) [PMID 37232246]; PIK3C2B (BioGRID) [PMID 34079125]; PIK3C3 (BioGRID) [PMID 34079125]; PIKFYVE (BioGRID) [PMID 34079125]; PIN1 (BioGRID/HPRD) [PMID 10888662].
RAB4A interacts with PIP4K2A (BioGRID) [PMID 29440432]; PLEKHA1 (BioGRID) [PMID 34079125]; PLEKHA5 (BioGRID) [PMID 34079125]; PNP (BioGRID) [PMID 37232246]; PODXL (BioGRID) [PMID 37232246]; POR (BioGRID) [PMID 34079125]; PPP1R37 (BioGRID) [PMID 34079125, 37232246]; PRDX6 (BioGRID) [PMID 37232246]; PREB (BioGRID) [PMID 34079125]; PRKCI (BioGRID/HPRD) [PMID 12832475]; PTPN1 (BioGRID) [PMID 34079125, 37232246]; PTPN23 (BioGRID) [PMID 34079125]; PTPN9 (BioGRID) [PMID 34079125]; PTTG1IP (IntAct/BioGRID) [PMID 21988832]; RAB11A (IntAct/BioGRID) [PMID 16962593, 37232246]; RAB11FIP1 (BioGRID/HPRD) [PMID 11786538, 34079125]; RAB11FIP5 (BioGRID) [PMID 34079125]; RAB14 (IntAct/BioGRID) [PMID 16962593, 34079125, 35271311]; RAB1A (IntAct/BioGRID) [PMID 22939626, 34079125]; RAB25 (BioGRID) [PMID 37232246]; RAB2A (BioGRID) [PMID 37232246]; RAB2B (IntAct/BioGRID) [PMID 28514442]; RAB33B (BioGRID) [PMID 33961781]; RAB4B (BioGRID) [PMID 33961781, 34079125]; RAB5A (BioGRID) [PMID 9524117].
RAB4A interacts with RAB6B (BioGRID) [PMID 37232246]; RAB7A (IntAct/BioGRID) [PMID 10329441, 16962593, 34079125, 37232246]; RABAC1 (HPRD) [PMID 10329441]; RABEP1 (IntAct/BioGRID/HPRD) [PMID 9524117, 10720461, 11788822, 26430212, 32296183, 34079125 and 1 more]; RABEP2 (BioGRID) [PMID 21988832, 33961781]; RABGAP1 (BioGRID) [PMID 21988832, 34079125, 37232246]; RABGAP1L (BioGRID) [PMID 34079125]; RABGEF1 (BioGRID/HPRD) [PMID 11788822, 33961781, 34079125]; RABGGTA (BioGRID) [PMID 33961781]; RABL3 (BioGRID) [PMID 34079125]; RABL6 (BioGRID) [PMID 34079125]; RAF1 (BioGRID) [PMID 34079125]; RALGAPA1 (BioGRID) [PMID 34079125]; RALGAPB (BioGRID) [PMID 34079125]; RAN (BioGRID) [PMID 37232246]; RAP1B (BioGRID) [PMID 37232246]; RBSN (BIND/IntAct/BioGRID/HPRD) [PMID 11788822, 16034420, 29997244, 32296183, 34079125]; RCC1 (BioGRID) [PMID 37232246]; RCC2 (BioGRID) [PMID 37232246]; RELCH (BioGRID) [PMID 34079125]; ROCK1 (BioGRID) [PMID 34079125]; RPL11 (BioGRID) [PMID 37232246]; RPL12 (BioGRID) [PMID 37232246]; RPL23 (BioGRID) [PMID 37232246]; RPL30 (BioGRID) [PMID 37232246].
RAB4A interacts with RPL35A (BioGRID) [PMID 33961781]; RPS11 (BioGRID) [PMID 37232246]; RPS14 (BioGRID) [PMID 37232246]; RPS15A (BioGRID) [PMID 37232246]; RPS3 (BioGRID) [PMID 37232246]; RPS5 (BioGRID) [PMID 37232246]; RPS6KA1 (BioGRID) [PMID 33961781]; RPS6KC1 (BioGRID) [PMID 34079125]; RTN4 (BioGRID) [PMID 34079125, 37232246]; RUFY1 (BioGRID/HPRD) [PMID 11172003, 14617813, 20534812, 34079125, 37232246]; RUFY2 (BioGRID) [PMID 34079125]; SCAMP1 (BioGRID) [PMID 34079125, 37232246]; SCAMP3 (BioGRID) [PMID 34079125]; SCCPDH (IntAct/BioGRID) [PMID 26186194, 28514442, 33961781]; SCRN1 (BioGRID) [PMID 37232246]; SCYL2 (BioGRID) [PMID 34079125]; SCYL3 (BioGRID) [PMID 34079125]; SEC23IP (BioGRID) [PMID 34079125]; SEC24B (BioGRID) [PMID 34079125]; SEMA4C (BioGRID) [PMID 34079125, 37232246]; SENP2 (BioGRID) [PMID 34079125]; SHB (BioGRID) [PMID 34079125]; SHISA2 (BioGRID) [PMID 34079125]; SLC12A2 (BioGRID) [PMID 34079125]; SLC12A4 (BioGRID) [PMID 34079125].
RAB4A interacts with SLC12A6 (BioGRID) [PMID 34079125]; SLC12A7 (BioGRID) [PMID 34079125]; SLC19A1 (BioGRID) [PMID 34079125]; SLC1A5 (BioGRID) [PMID 34079125, 37232246]; SLC20A2 (BioGRID) [PMID 34079125]; SLC22A9 (IntAct/BioGRID) [PMID 28514442, 33961781]; SLC30A4 (BioGRID) [PMID 34079125]; SLC30A6 (BioGRID) [PMID 34079125]; SLC31A1 (BioGRID) [PMID 33961781]; SLC33A1 (BioGRID) [PMID 34079125]; SLC38A1 (BioGRID) [PMID 34079125, 37232246]; SLC38A2 (BioGRID) [PMID 34079125]; SLC39A10 (BioGRID) [PMID 34079125]; SLC39A14 (BioGRID) [PMID 34079125]; SLC39A6 (BioGRID) [PMID 34079125]; SLC3A2 (BioGRID) [PMID 34079125, 37232246]; SLC4A7 (BioGRID) [PMID 34079125]; SLC6A15 (BioGRID) [PMID 34079125, 37232246]; SLC6A8 (BioGRID) [PMID 34079125]; SLC7A1 (BioGRID) [PMID 34079125, 37232246]; SLC7A2 (BioGRID) [PMID 34079125]; SLC7A5 (BioGRID) [PMID 34079125]; SLC9A7 (BioGRID) [PMID 34079125]; SLCO4A1 (BioGRID) [PMID 34079125]; SMAP2 (BioGRID) [PMID 34079125].
RAB4A interacts with SMCR8 (BioGRID) [PMID 34079125]; SMPD4 (BioGRID) [PMID 34079125]; SNAP23 (BioGRID) [PMID 34079125, 37232246]; SNAP29 (BioGRID) [PMID 34079125]; SNAP47 (BioGRID) [PMID 34079125]; SNX1 (BioGRID) [PMID 34079125, 37232246]; SNX2 (BioGRID) [PMID 34079125, 37232246]; SNX29 (BioGRID) [PMID 34079125, 37232246]; SNX3 (BioGRID) [PMID 34079125, 37232246]; SNX30 (BioGRID) [PMID 34079125]; SNX6 (BioGRID) [PMID 34079125, 37232246]; SOD2 (IntAct/HPRD) [PMID 123234, 16169070]; SPRY4 (BioGRID) [PMID 34079125, 37232246]; SPTAN1 (BioGRID) [PMID 34079125]; SRPRA (BioGRID) [PMID 34079125]; SRPRB (BioGRID) [PMID 37232246]; STBD1 (BioGRID) [PMID 34079125]; STEAP3 (BioGRID) [PMID 34079125, 37232246]; STIM1 (BioGRID) [PMID 34079125]; STT3B (BioGRID) [PMID 34079125]; STX10 (BioGRID) [PMID 34079125, 37232246]; STX12 (BioGRID) [PMID 34079125, 37232246]; STX4 (BioGRID/HPRD) [PMID 11063739]; STX5 (BioGRID) [PMID 34079125, 37232246]; STX6 (BioGRID) [PMID 34079125, 37232246].
RAB4A interacts with STX7 (BioGRID) [PMID 34079125, 37232246]; STX8 (BioGRID) [PMID 34079125, 37232246]; SUN1 (BioGRID) [PMID 34079125]; SV2A (BioGRID) [PMID 34079125]; SYNE1 (BioGRID) [PMID 34079125]; SYNE2 (BioGRID) [PMID 34079125]; SYNRG (BioGRID) [PMID 34079125]; TACC1 (BioGRID) [PMID 34079125, 37232246]; TBC1D12 (BioGRID) [PMID 34079125]; TBC1D22B (BioGRID) [PMID 34079125]; TBC1D2B (BioGRID) [PMID 34079125]; TBC1D5 (BioGRID) [PMID 37232246]; TBC1D8 (BioGRID) [PMID 34079125, 37232246]; TEX2 (BioGRID) [PMID 34079125]; TFRC (BioGRID) [PMID 34079125, 37232246]; TKT (BioGRID) [PMID 37232246]; TMEM115 (BioGRID) [PMID 34079125]; TMEM199 (BioGRID) [PMID 34079125]; TMEM87A (BioGRID) [PMID 34079125]; TMF1 (BioGRID) [PMID 34079125]; TMPO (BioGRID) [PMID 37232246]; TMPRSS11E (BioGRID) [PMID 33961781]; TOR1AIP1 (BioGRID) [PMID 34079125]; TOR1AIP2 (BioGRID) [PMID 34079125]; TP53 (IntAct/BioGRID/HPRD) [PMID 16169070].
RAB4A interacts with TPD52 (BioGRID) [PMID 34079125]; TPD52L2 (BioGRID) [PMID 34079125, 37232246]; TPRA1 (BioGRID) [PMID 34079125]; TRA2B (BioGRID) [PMID 37232246]; TRAPPC8 (BioGRID) [PMID 34079125]; TRIM13 (BioGRID) [PMID 34079125]; TRIM67 (BioGRID) [PMID 36215168]; TRIP11 (BioGRID) [PMID 34079125, 37232246]; TSC1 (BioGRID) [PMID 34079125]; UBE2J1 (BioGRID) [PMID 34079125]; UBIAD1 (BioGRID) [PMID 34079125]; UBXN4 (BioGRID) [PMID 34079125]; USE1 (BioGRID) [PMID 34079125]; VAMP2 (BioGRID) [PMID 34079125]; VAMP3 (BioGRID) [PMID 34079125, 35271311, 37232246]; VAMP4 (BioGRID) [PMID 34079125]; VAMP7 (BioGRID) [PMID 34079125]; VAMP8 (BioGRID) [PMID 34079125]; VANGL1 (BioGRID) [PMID 34079125]; VANGL2 (BioGRID) [PMID 34079125]; VAPB (BioGRID) [PMID 34079125]; VEZT (BioGRID) [PMID 34079125]; VIPAS39 (BioGRID) [PMID 34079125]; VPS13A (BioGRID) [PMID 34079125]; VPS13B (BioGRID) [PMID 34079125].
RAB4A interacts with VPS13C (BioGRID) [PMID 34079125]; VPS13D (BioGRID) [PMID 34079125]; VPS18 (BioGRID) [PMID 34079125]; VPS33A (BioGRID) [PMID 34079125]; VPS33B (BioGRID) [PMID 34079125]; VPS45 (BioGRID) [PMID 34079125]; VPS50 (BioGRID) [PMID 34079125]; VPS51 (BioGRID) [PMID 34079125, 37232246]; VPS52 (IntAct/BioGRID) [PMID 25416956, 31515488, 34079125]; VPS53 (BioGRID) [PMID 34079125]; VPS54 (BioGRID) [PMID 34079125]; VPS8 (BioGRID) [PMID 34079125, 37232246]; VRK2 (BioGRID) [PMID 34079125]; VTI1A (BioGRID) [PMID 34079125]; VTI1B (BioGRID) [PMID 34079125]; WASHC2A (BioGRID) [PMID 34079125]; WASHC2C (BioGRID) [PMID 34079125]; WDR11 (BioGRID) [PMID 34079125]; WDR41 (BioGRID) [PMID 34079125]; WDR45 (BioGRID) [PMID 34079125]; WDR7 (BioGRID) [PMID 34079125]; WLS (BioGRID) [PMID 34079125]; WWOX (BioGRID) [PMID 37232246]; YKT6 (BioGRID) [PMID 34079125]; ZC3HAV1 (BioGRID) [PMID 34079125].
RAB4A interacts with ZFYVE16 (BioGRID) [PMID 34079125, 37232246]; ZFYVE28 (BioGRID) [PMID 19460345]; ZFYVE9 (BioGRID) [PMID 34079125]; ZNF830 (IntAct/BioGRID) [PMID 21988832].